Organism: Homo sapiens
Source: miEAA, miRTarBase mature

microRNAs (71):
hsa-miR-548c-5p, hsa-miR-6769b-5p, hsa-miR-548aq-5p, hsa-miR-5695, hsa-miR-2052, hsa-miR-6883-3p, hsa-miR-548as-5p, hsa-miR-548h-5p, hsa-miR-548ar-5p, hsa-miR-548j-3p, hsa-miR-548i, hsa-miR-532-3p, hsa-miR-3614-5p, hsa-miR-4755-5p, hsa-miR-548j-5p, hsa-miR-3691-3p, hsa-miR-888-5p, hsa-miR-548au-5p, hsa-miR-30d-5p, hsa-miR-548bb-5p, hsa-miR-6792-3p, hsa-miR-520h, hsa-miR-8055, hsa-miR-4646-3p, hsa-miR-30a-5p,
hsa-miR-3156-3p, hsa-miR-548d-5p, hsa-miR-548b-5p, hsa-miR-4691-5p, hsa-miR-8081, hsa-miR-548am-5p, hsa-miR-548w, hsa-miR-548ab, hsa-miR-548ae-3p, hsa-miR-548ac, hsa-miR-6500-3p, hsa-miR-548d-3p, hsa-miR-4301, hsa-miR-548y, hsa-miR-548aq-3p, hsa-miR-30b-5p, hsa-miR-548ah-3p, hsa-miR-5006-3p, hsa-miR-548ak, hsa-miR-548ae-5p, hsa-miR-571, hsa-miR-6782-3p, hsa-miR-520g-3p, hsa-miR-548z, hsa-miR-30c-5p,
hsa-miR-548ay-5p, hsa-miR-548h-3p, hsa-miR-548bb-3p, hsa-miR-548x-3p, hsa-miR-548am-3p, hsa-miR-2114-5p, hsa-miR-6769a-5p, hsa-miR-3162-3p, hsa-miR-548ap-5p, hsa-miR-4446-5p, hsa-miR-30e-5p, hsa-miR-559, hsa-miR-548aj-3p, hsa-miR-548o-5p, hsa-miR-3973, hsa-miR-561-3p, hsa-miR-548ad-5p, hsa-miR-7110-3p, hsa-miR-548a-5p, hsa-miR-219a-1-3p, hsa-miR-335-5p

microRNA set: CELSR3
